# cellular response to bacterial lipopeptide (GO:0071221)

Organism: Homo sapiens
Source: miEAA, GO Annotations mature

microRNAs (2):
hsa-miR-19a-3p hsa-miR-19b-3p
